GO term: regulation of transcription initiation by RNA polymerase II
Species: Sus scrofa
Database: Gene Ontology annotations
Description: Any process that modulates the rate, frequency or extent of a process involved in starting transcription from an RNA polymerase II promoter.
Identifier: GO:0060260
Synonyms: regulation of transcription initiation from RNA polymerase II promoter
Parent terms: is a regulation of transcription by RNA polymerase II; is a regulation of DNA-templated transcription initiation
Regulates: regulates transcription initiation at RNA polymerase II promoter
Child terms with annotated genes: regulation of RNA polymerase II transcription preinitiation complex assembly (3); positive regulation of transcription initiation by RNA polymerase II (32); negative regulation of transcription initiation by RNA polymerase II (5)
Aspect: biological process
Evidence codes: ISS sequence or structural similarity

Genes annotated directly (1):
- FOXO1 (forkhead box O1): involved in, ISS

Further genes annotated to more specific terms (37):
- TAF11 (TATA-box binding protein associated factor 11)
- ZNF451 (zinc finger protein 451)
- GTF2A1 (general transcription factor IIA subunit 1)
- TAF10 (TATA-box binding protein associated factor 10)
- CTNNBIP1 (catenin beta interacting protein 1)
- MYC (MYC proto-oncogene, bHLH transcription factor)
- TAF4 (TATA-box binding protein associated factor 4)
- TAF3 (TATA-box binding protein associated factor 3)
- MED13 (mediator complex subunit 13)
- TAF8 (TATA-box binding protein associated factor 8)
- SUB1 (SUB1 regulator of transcription)
- NFKBIA (NFKB inhibitor alpha)
- SRF (serum response factor)
- ZNHIT1 (zinc finger HIT-type containing 1)
- TAF12 (TATA-box binding protein associated factor 12)
- MED4 (mediator complex subunit 4)
- HMGB1 (high mobility group box 1)
- TAF2 (TATA-box binding protein associated factor 2)
- MED12 (mediator complex subunit 12)
- TAF9 (TATA-box binding protein associated factor 9)
- MED30 (mediator complex subunit 30)
- HEY2 (hes related family bHLH transcription factor with YRPW motif 2)
- TAF7 (TATA-box binding protein associated factor 7)
- NFKB1 (nuclear factor kappa B subunit 1)
- F1S1P4
- MED1 (mediator complex subunit 1)
- MED18 (mediator complex subunit 18)
- MED24 (mediator complex subunit 24)
- TAF5 (TATA-box binding protein associated factor 5)
- MED16 (mediator complex subunit 16)
- MED14 (mediator complex subunit 14)
- TAF4B (TATA-box binding protein associated factor 4b)
- TAF13 (TATA-box binding protein associated factor 13)
- POU5F1 (POU class 5 homeobox 1)
- PIAS1 (protein inhibitor of activated STAT 1)
- MED17 (mediator complex subunit 17)
- PAXIP1 (PAX interacting protein 1)
